Organism: Mus musculus
Source: TFLink, small-scale evidence

Targets (7):
- Ar (androgen receptor): inferred by curator [TRRUST]; PMID 29087512, 19417088
- Cel (carboxyl ester lipase): inferred by curator [TRED]; PMID 17202159
- Csn2 (casein beta): chromatin immunoprecipitation assay, inferred by curator [GTRD, TRRUST]; PMID 16584384, 29087512, 27924024
- Slc10a1 (solute carrier family 10 (sodium/bile acid cotransporter family), member 1): chromatin immunoprecipitation assay, inferred by curator [GTRD, TRRUST]; PMID 16584384, 29087512, 27924024
- Ccnd2 (cyclin D2): chromatin immunoprecipitation assay, inferred by curator [GTRD, TRRUST]; PMID 27924024, 29087512, 12586844
- Cops2 (COP9 signalosome subunit 2): chromatin immunoprecipitation assay, inferred by curator [GTRD, TRRUST]; PMID 16584384, 29087512, 27924024
- Dpf3 (double PHD fingers 3): chromatin immunoprecipitation assay, inferred by curator [GTRD, TRRUST]; PMID 24155890, 29087512, 27924024

Transcription factor: Stat5b (signal transducer and activator of transcription 5B)
